# ABalpaapaa

Organism: Caenorhabditis elegans
Source: WormBase anatomy annotations

embryonic cell

Genes expressed here (4):
- egl-18 (Putative transcription factor egl-18): WBPaper00004833
- elt-6 (Transcription factor elt-6): WBPaper00004833
- nhr-2 (Nuclear hormone receptor family member nhr-2): uncertain, WBPaper00002779
- hcp-3 (Histone H3-like centromeric protein hcp-3): uncertain, WBPaper00005281

Genes expressed here: WBPaper00040986 (11):
attf-4, C25D7.10, ceh-16, ceh-41, eor-1, lin-26, myrf-2, R144.3, rad-54.L2, saeg-2, zip-8

Identifier: WBbt:0006405
Parent terms: is a embryonic cell
